abnormal bile secretion
Mus musculus (genes given as human orthologs), Harmonizome dataset MPO Gene-Phenotype Associations

any anomaly in the quantity or rate of bile secreted through the bile ducts in a given length of time (Mammalian Phenotype Ontology, MP_0004772)

Link: http://www.informatics.jax.org/searches/Phat.cgi?id=MP:0004772
Set type: phenotype
Association: gene-phenotype associations from phenotyping studies of knockout mice
Measurement: association by various assays depending on phenotype

Genes (11):
- CYP8B1 (cytochrome P450 family 8 subfamily B member 1)
- PCTP (phosphatidylcholine transfer protein)
- STARD10 (StAR related lipid transfer domain containing 10)
- NR1H4 (nuclear receptor subfamily 1 group H member 4)
- ABCC2 (ATP binding cassette subfamily C member 2)
- SCP2 (sterol carrier protein 2)
- P2RY13 (purinergic receptor P2Y13)
- ATP8B1 (ATPase phospholipid transporting 8B1)
- ABCG5 (ATP binding cassette subfamily G member 5)
- ABCB11 (ATP binding cassette subfamily B member 11)
- ABCB4 (ATP binding cassette subfamily B member 4)
